Organism: Homo sapiens
Source: miEAA, NPInter mature

microRNAs (7):
- hsa-miR-125b-5p
- hsa-miR-204-5p
- hsa-miR-205-3p
- hsa-miR-211-5p
- hsa-miR-500a-3p
- hsa-miR-510-5p
- hsa-miR-623

microRNA set: SMC6
